Organism: Homo sapiens
Source: Harmonizome dataset DISEASES Experimental Gene-Disease Association Evidence Scores
Set type: disease
Association: gene-disease associations by integrating evidence from experimental studies
Measurement: genetic association by data aggregation from genome-wide association and other genetic association studies

Genes (12):
- MYC (MYC proto-oncogene, bHLH transcription factor)
- APOBEC3A (apolipoprotein B mRNA editing enzyme catalytic subunit 3A)
- TACC3 (transforming acidic coiled-coil containing protein 3)
- CCNE1 (cyclin E1)
- NAT2 (N-acetyltransferase 2)
- SLC14A1 (solute carrier family 14 member 1 (Kidd blood group))
- PSCA (prostate stem cell antigen)
- P3H2 (prolyl 3-hydroxylase 2)
- UGT1A3 (UDP glucuronosyltransferase family 1 member A3)
- CLPTM1L (CLPTM1 like)
- MEOX2 (mesenchyme homeobox 2)
- ENPEP (glutamyl aminopeptidase)

Gene set: urinary bladder cancer
An urinary system cancer that results_in malignant growth located_in the urinary bladder. (Human Disease Ontology, DOID_11054)
